# U4/U6 x U5 tri-snRNP complex

Organism: Caenorhabditis elegans
Source: Gene Ontology annotations
Aspect: cellular component
Evidence codes: IBA biological aspect of ancestor; IEA electronic annotation; ISS sequence or structural similarity

A ribonucleoprotein complex that is formed by the association of the U4/U6 and U5 snRNPs.

Genes annotated directly (4):
- B0205.15 (ncRNA): part of, IEA
- lsm-3 (U6 snRNA-associated Sm-like protein LSm3): part of, IBA; IEA
- prp-31 (U4/U6 small nuclear ribonucleoprotein Prp31): part of, IEA
- lsm-4 (putative U6 snRNA-associated Sm-like protein LSm4): part of, ISS

Genes annotated directly: part of, IBA (12):
- eftu-2 (Tr-type G domain-containing protein)
- gut-2 (U6 snRNA-associated Sm-like protein LSm2)
- lsm-5 (U6 snRNA-associated Sm-like protein LSm5)
- lsm-6 (U6 snRNA-associated Sm-like protein LSm6)
- prp-18 (Pre-mRNA-splicing factor 18)
- prp-4 (Pre-mRNA processing factor 4 (PRP4)-like domain-containing protein)
- prp-6 (Pre-mRNA-processing factor 6)
- snr-2 (putative small nuclear ribonucleoprotein-associated protein B)
- snr-4 (putative small nuclear ribonucleoprotein Sm D2)
- snr-6 (putative small nuclear ribonucleoprotein E)
- snu-13 (Small nuclear ribonucleoprotein associated homolog 13)
- snu-23 (Putative zinc finger matrin-type protein snu-23)

Genes annotated directly: part of, IEA; IBA (4):
- dib-1 (Thioredoxin-like protein)
- lsm-8 (U6 snRNA-associated Sm-like protein LSm8)
- prp-3 (U4/U6 small nuclear ribonucleoprotein Prp3)
- snu-66 (SNU66/SART1 family protein)

Identifier: GO:0046540
Synonyms: U4/U6.U5 snRNP complex
Parent terms: is a spliceosomal tri-snRNP complex
